Organism: Homo sapiens
Source: KEA3, STRING.bind library
Content: physical partners from STRING

Interacting proteins (37):
- A1BG-AS1 (A1BG antisense RNA 1)
- ABL1 (ABL proto-oncogene 1, non-receptor tyrosine kinase)
- ABL2 (ABL proto-oncogene 2, non-receptor tyrosine kinase)
- B2M (beta-2-microglobulin)
- CACNA1H (calcium voltage-gated channel subunit alpha1 H)
- CDC14A (cell division cycle 14A)
- CDC14B (cell division cycle 14B)
- CDK12 (cyclin dependent kinase 12)
- CDK13 (cyclin dependent kinase 13)
- CDK2 (cyclin dependent kinase 2)
- CDKN3 (cyclin dependent kinase inhibitor 3)
- DUSP23 (dual specificity phosphatase 23)
- ESYT2 (extended synaptotagmin 2)
- LRRK1 (leucine rich repeat kinase 1)
- LRRK2 (leucine rich repeat kinase 2)
- LTF (lactotransferrin)
- MAP2K1 (mitogen-activated protein kinase kinase 1)
- MAP2K2 (mitogen-activated protein kinase kinase 2)
- MAP2K3 (mitogen-activated protein kinase kinase 3)
- MAP2K5 (mitogen-activated protein kinase kinase 5)
- MAP2K6 (mitogen-activated protein kinase kinase 6)
- MAPK12 (mitogen-activated protein kinase 12)
- MAPKAPK2 (MAPK activated protein kinase 2)
- MAPKAPK3 (MAPK activated protein kinase 3)
- MAPKAPK5 (MAPK activated protein kinase 5)
- MEF2A (myocyte enhancer factor 2A)
- MEF2B (myocyte enhancer factor 2B)
- MEF2C (myocyte enhancer factor 2C)
- MEF2D (myocyte enhancer factor 2D)
- NR3C1 (nuclear receptor subfamily 3 group C member 1)
- OBSCN (obscurin, cytoskeletal calmodulin and titin-interacting RhoGEF)
- PTPDC1 (protein tyrosine phosphatase domain containing 1)
- RBM14 (RNA binding motif protein 14)
- SDK2 (sidekick cell adhesion molecule 2)
- SPEG (striated muscle enriched protein kinase)
- TRIO (trio Rho guanine nucleotide exchange factor)
- WDR81 (WD repeat domain 81)

Kinase: MAPK15 (mitogen-activated protein kinase 15)
